Organism: Homo sapiens
Source: MSigDB 2026.2.Hs, GO molecular function

Members (7):
- HIF1AN (hypoxia inducible factor 1 subunit alpha inhibitor)
- RELA (RELA proto-oncogene, NF-kB subunit)
- KIF21A (kinesin family member 21A)
- SHANK1 (SH3 and multiple ankyrin repeat domains 1)
- CNOT12 (CCR4-NOT transcription complex subunit 12)
- TERF1 (telomeric repeat binding factor 1)
- OAZ3 (ornithine decarboxylase antizyme 3)

Gene set: GOMF_ANKYRIN_REPEAT_BINDING
ankyrin repeat binding
Exact source: GO:0071532
